microRNA set: primary dendrite (GO:0150001)
Species: Mus musculus
Database: miEAA, GO Annotations indirect mature

microRNAs (21):
- mmu-miR-3112-5p
- mmu-miR-181a-5p
- mmu-miR-17-5p
- mmu-miR-369-3p
- mmu-miR-362-5p
- mmu-miR-7b-5p
- mmu-miR-539-5p
- mmu-miR-200b-3p
- mmu-miR-429-3p
- mmu-miR-374b-5p
- mmu-miR-129-5p
- mmu-miR-136-5p
- mmu-miR-376b-3p
- mmu-miR-15a-5p
- mmu-miR-344e-3p
- mmu-miR-344d-3p
- mmu-miR-34b-5p
- mmu-miR-410-3p
- mmu-miR-26a-5p
- mmu-miR-200c-3p
- mmu-miR-5101
